Organism: Caenorhabditis elegans
Source: Alliance of Genome Resources disease annotations
Evidence codes: IEA electronic annotation

Associated genes (1):
- trpp-11 (Foie-gras_1 domain-containing protein;TRAPP II complex TRAPPC10 C-terminal domain-containing protein;Trafficking protein particle complex subunit 11 domain-containing protein): implicated via orthology, IEA based on TRAPPC11 (Hsa), trappc11 (Dre)

Disease: autosomal recessive limb-girdle muscular dystrophy type 2S
An autosomal recessive limb-girdle muscular dystrophy that has material basis in homozygous mutation in the TRAPPC11 gene on chromosome 4q35.
Identifier: DOID:0110287
Synonyms: AUTOSOMAL RECESSIVE LIMB-GIRDLE MUSCULAR DYSTROPHY TYPE R18; LGMD2S; LGMDR18; limb-girdle muscular dystrophy, autosomal recessive 18; limb-girdle muscular dystrophy, type 2S; TRAPPC11-RELATED CONDITION
Parent terms: is a autosomal recessive limb-girdle muscular dystrophy
